GO0010827 regulation of glucose transport
Homo sapiens, miEAA, miRWalk GO mature

microRNAs (76):
hsa-miR-16-5p, hsa-miR-155-5p, hsa-miR-218-5p, hsa-let-7b-5p, hsa-miR-222-3p, hsa-miR-93-3p, hsa-miR-106b-3p, hsa-miR-31-5p, hsa-miR-1296-5p, hsa-miR-361-5p, hsa-miR-26a-5p, hsa-miR-125a-3p, hsa-miR-28-5p, hsa-miR-34a-5p, hsa-miR-26b-5p, hsa-miR-15b-5p, hsa-miR-181a-5p, hsa-miR-215-5p, hsa-miR-1180-3p, hsa-let-7c-5p, hsa-miR-93-5p, hsa-miR-1224-5p, hsa-miR-103a-3p, hsa-miR-375-3p, hsa-miR-744-5p,
hsa-miR-421, hsa-miR-221-3p, hsa-miR-330-3p, hsa-miR-32-5p, hsa-miR-18a-3p, hsa-miR-328-3p, hsa-miR-877-3p, hsa-miR-1260b, hsa-miR-423-3p, hsa-miR-92b-3p, hsa-miR-1301-3p, hsa-miR-196a-5p, hsa-miR-335-5p, hsa-miR-320a-3p, hsa-let-7g-5p, hsa-miR-20a-5p, hsa-miR-615-3p, hsa-miR-331-3p, hsa-miR-210-3p, hsa-miR-484, hsa-miR-1-3p, hsa-miR-192-5p, hsa-miR-652-3p, hsa-miR-1914-5p, hsa-miR-125b-5p,
hsa-miR-101-3p, hsa-let-7a-5p, hsa-miR-30c-5p, hsa-miR-1229-3p, hsa-miR-340-5p, hsa-miR-373-3p, hsa-miR-324-5p, hsa-miR-378a-5p, hsa-miR-708-5p, hsa-miR-185-5p, hsa-miR-149-5p, hsa-miR-98-5p, hsa-miR-374b-5p, hsa-miR-23a-3p, hsa-miR-22-3p, hsa-miR-193b-3p, hsa-miR-24-3p, hsa-miR-766-3p, hsa-miR-30a-3p, hsa-miR-186-5p, hsa-let-7e-5p, hsa-miR-769-3p, hsa-miR-296-3p, hsa-miR-92a-3p, hsa-miR-124-3p,
hsa-miR-10a-5p
